Curated gene-disease associations, DisGeNET
Organism: Homo sapiens

Prickle1-Related Progressive Myoclonus Epilepsy with Ataxia: PRICKLE1
Primary CD59 deficiency: CD59
Primary Cutaneous Anaplastic Large Cell Lymphoma: NPM1, TYK2
Primary Erythermalgia: SCN9A, SCN10A, SCN11A
Primary Hyperoxaluria: GRHPR, HOGA1, AGXT
Primary Hypothyroidism: TRHR, TSHB, SLC30A10
Primary Lateral Sclerosis, Adult, 1: SPG7
Primary Peritonitis: C5, GSK3B, IFNG
Primary Supratentorial Neoplasms: PMS2
Primary central nervous system lymphoma: TBL1XR1
Primary congenital glaucoma: CYP1B1, LTBP2
Primary familial brain calcification: MYORG
Primary hyperoxaluria type 2: GRHPR
Primary hyperoxaluria type III: HOGA1
Primary hyperoxaluria, type I: AGXT, AGK
Primary hypomagnesemia (disorder): CLDN16, FXYD2
Primary immune deficiency disorder: TCF3
Primary immunodeficiency syndrome due to p14 deficiency: LAMTOR2
Primary intestinal lymphangiectasia: CD55
Primary lateral sclerosis juvenile: ALS2, ERLIN2
Primary peritoneal carcinoma: BRCA1
Primary pulmonary hypoplasia: EFNB2
Primrose syndrome: ZBTB20
Prion Diseases: PRNP
Profound global developmental delay: FDFT1
Progeroid Syndrome, Congenital, Petty Type: SLC25A24, SLC25A4
Progeroid facial appearance: GORAB
Progesterone Resistance: PGR
Progressive External Ophthalmoplegia With Mitochondrial Dna Deletions, Autosomal Dominant, 5: RRM2B
Progressive External Ophthalmoplegia with Mitochondrial DNA Deletions, Autosomal Dominant, 2: SLC25A4
Progressive External Ophthalmoplegia with Mitochondrial DNA Deletions, Autosomal Dominant, 3: TWNK
Progressive External Ophthalmoplegia with Mitochondrial DNA Deletions, Autosomal Dominant, 4: POLG2
Progressive Familial Heart Block, Type Ib: TRPM4
Progressive Muscular Atrophy: SMN1, SMN2, TRPV4
Progressive Proximal Myelopathic Muscular Atrophy: SMN1, SMN2, TRPV4
Progressive bulbar palsy: SLC52A3
Progressive cerebellar ataxia: EIF2B5
Progressive encephalopathy with edema, hypsarrhythmia, and optic atrophy-like syndrome: CCDC88A, ZNHIT3
Progressive hearing loss stapes fixation: POU3F4, GJB2, GJB6
Progressive intrahepatic cholestasis (disorder): ATP8B1, ABCB11, ABCB4
